Organism: Homo sapiens
Source: Enrichr library Azimuth 2023
Set type: marker genes of a cell type
Resource: https://azimuth.hubmapconsortium.org/

Genes (9):
CSMD3, FSTL5, GRM3, GRM7, LRRTM4, LUZP2, NRXN3, PEX5L, SLC24A4

Gene list: Fetal Development-L1-SLC24A4 PEX5L Positive Cells
